Disease: Subcortical Infarction
Species: Homo sapiens
Database: DisGeNET, curated associations
UMLS: C0751014
Class: Disease or Syndrome

Associated genes (11):
- ADH1B (alcohol dehydrogenase 1B (class I), beta polypeptide): score 0.30; CTD; 1 papers
- ALOX5AP (arachidonate 5-lipoxygenase activating protein): score 0.30; CTD; 0 papers
- F2 (coagulation factor II, thrombin): score 0.30; CTD; 0 papers
- F5 (coagulation factor V): score 0.30; CTD; 0 papers
- HBA1 (hemoglobin subunit alpha 1): score 0.30; CTD; 1 papers
- NOS3 (nitric oxide synthase 3): score 0.30; CTD; 0 papers
- NPY (neuropeptide Y): score 0.30; CTD; 1 papers
- PLAT (plasminogen activator, tissue type): score 0.30; CTD; 6 papers
- PLAU (plasminogen activator, urokinase): score 0.30; CTD; 3 papers
- PRKCH (protein kinase C eta): score 0.30; CTD; 0 papers
- VDR (vitamin D receptor): score 0.30; CTD; 1 papers
